Disease: neurodevelopmental disorder with hypotonia, epilepsy, and absent speech
Species: Rattus norvegicus
Database: Alliance of Genome Resources disease annotations
Description: An autosomal recessive intellectual developmental disorder characterized by infantile hypotonia, profoundly impaired motor and cognitive development, absent speech, and early-onset seizures that has material basis in homozygous or compound heterozygous mutation in the UNC13A gene on chromosome 19p13.
Identifier: DOID:0061252
Parent terms: is a autosomal recessive intellectual developmental disorder
Evidence codes: IEA electronic annotation

Associated genes (1):
- Unc13a (unc-13 homolog A): implicated via orthology, IEA based on UNC13A (Hsa)
